# Krtap6-1

Organism: Mus musculus
Source: miEAA, miRTarBase mature

microRNAs (3):
mmu-miR-706, mmu-miR-325-3p, mmu-miR-539-5p
